Organism: Homo sapiens
Source: Enrichr library Rummagene signatures
Set type: gene sets mined from supplementary tables of open-access papers
Resource: https://rummagene.com/

Labelled up (152):
NFKB1, CREB1, IKBKB, TREM1, IL13, EIF2AK2, OSM, IL1B, HMGB1, HGF, FGF2, TLR9, IL27, COL18A1, TBK1, ESR2, IGF1, SYVN1, CHUK, KITLG, TLR3, BMP6, SFTPA1, IL15, TGFA,
RAF1, TNFSF12-TNFSF13, KRAS, IL4, SRC, CEBPA, ETS1, TLR2, XBP1, HRAS, ERBB2, EGR1, IL12B, CD38, STAT5A, EGF, STAT3, RARA, S100A8, PPARG, IKBKG, IL1A, TNFSF12, EHF, F3,
PDX1, TAF4, RASSF5, INS, STAT4, EGFR, IFNG, IL17A, BCL6, MAP2K1, C5, TCF7L2, EGR2, PTGS2, NOD2, LIF, PAF1, RARB, NEDD9, E2F1, ANGPT2, ATP8A2, EIF4E, AGT, CD14,
VEGFA, MAP3K8, KAT5, IRF4, SAMSN1, SELPLG, TNF, GFI1, ATF4, TP53, FN1, TAC1, ESRRA, IL2, TGFB2, NFE2L2, HIF1A, CCL5, TICAM1, NUPR1, CCND1, TP63, IL7, CSF1, CSF2,
JAK2, CD40, CD40LG, S100A9, MAPK3, NOTCH1, PLG, EDN1, SRF, IL3, EPAS1, TNFSF11, WNT1, PRKCD, SPIB, FOS, IL22, EPO, IL6, NGF, TLR4, LEP, TLR7, IL5, IL21,
ECSIT, AKT1, TNFRSF1A, ZFP36, FOXL2, CST5, IL18, SFTPA2, TGFB1, NRG1, NR3C1, F2, TGFB3, RELA, STAT1, SMARCA4, AHR, STAT5B, NFATC2, ARNT2, PGR, IRF7, SP1, SMAD4, DUSP1,
LGALS1, MYD88

Gene list: PMC5596332-mmc3.xlsx-C DE-Up-Unnamed 0
Study: PMC5596332
